peptic ulcer disease
Rattus norvegicus, Rat Genome Database disease ontology annotations

Ulcer that occurs in the regions of the GASTROINTESTINAL TRACT which come into contact with GASTRIC JUICE containing PEPSIN and GASTRIC ACID. It occurs when there are defects in the MUCOSA barrier. The common forms of peptic ulcers are associated with HELICOBACTER PYLORI and the consumption of nonsteroidal anti-inflammatory drugs (NSAIDS).

Identifier: DOID:750
Synonyms: acute peptic ulcer with hemorrhage; acute peptic ulcer with hemorrhage and perforation; acute peptic ulcer without hemorrhage and without perforation; gastroduodenal ulcer; gastroduodenal ulcers; marginal ulcer
Parent terms: is a duodenum disease; is a stomach disease; is a Ulcer
Child terms with annotated genes: Zollinger-Ellison syndrome (3); gastric ulcer (57); peptic esophagitis (16); duodenal ulcer (16)
Evidence codes: IDA direct assay; IEP expression pattern; IMP mutant phenotype; ISO sequence orthology

Genes annotated directly (11):
- Cyp2c6 (cytochrome P450, family 2, subfamily C, polypeptide 6): susceptibility, ISO PMID:23267857 | treatment, ISO PMID:9867757
- Il1b (interleukin 1 beta): ISO from CTD PMID:19448967
- RT1-Db1 (RT1 class II, locus Db1): susceptibility, ISO PMID:20405713
- Cnr1 (cannabinoid receptor 1): IDA PMID:19827302
- Edn1 (endothelin 1): ISO from CTD PMID:16384872
- Hpgd (15-hydroxyprostaglandin dehydrogenase): treatment, IEP PMID:23884819
- Il27 (interleukin 27): ISO PMID:21791025
- Gsr (glutathione-disulfide reductase): treatment, IEP PMID:24480520
- Hmox1 (heme oxygenase 1): IMP PMID:20610858
- Il33 (interleukin 33): susceptibility, ISO PMID:31491552
- Gast (gastrin): ISO from CTD PMID:10700044

Further genes annotated to more specific terms (84):
Egfr Nrg1 Mmp9 Psmc5 Igf1r Mapk1 Angpt1 Alb Psmb9 Abo Egr1 Slc11a2 Mmp2 Mir29a Adm Bcl2l1 Stat3 Setd5 Lep Iapp Angpt2 Tff1 Col18a1 Ptgs2 Foxo4
Il25 Cldn4 Hrh3 Fgf2 Vgf F13a1 Muc5ac Cat Fas Oxtr Mapk3 Tfrc Epo Bcl2 Kcna1 Timp1 Vegfa Ptger2 Il23a Il5 Tnf Bmp4 Stk11 Cldn3 Egf
Tgfb1 Sst Pla2g4a Trpv1 Casp3 Ada Psca Nos3 Agt Ghrl Ptgs1 Mmp13 Tjp1 Il13 Efemp1 Fos Aco1 Ptger1 Mir223 Bad Ccl5 Cftr Cblif Faslg Ptges
Oxt Tek Nos2 Cck Muc6 Vdr Mmp3 F11r Idua
